# neural crest cell migration (GO:0001755)

Organism: Rattus norvegicus
Source: miEAA, GO Annotations indirect mature

microRNAs (20):
- rno-miR-1-3p
- rno-miR-125b-5p
- rno-miR-130a-3p
- rno-miR-141-3p
- rno-miR-192-5p
- rno-miR-200a-3p
- rno-miR-200b-3p
- rno-miR-200c-3p
- rno-miR-206-3p
- rno-miR-215
- rno-miR-290
- rno-miR-30a-5p
- rno-miR-30b-5p
- rno-miR-30c-5p
- rno-miR-30e-5p
- rno-miR-31a-5p
- rno-miR-382-5p
- rno-miR-429
- rno-miR-433-3p
- rno-miR-9a-5p
